Gene set: Stomach Diseases
Species: Homo sapiens
Database: Harmonizome dataset CTD Gene-Disease Associations
Link: http://ctdbase.org/detail.go?type=disease&acc=MESH:D013272
Set type: disease
Association: gene-disease associations by manual literature curation
Measurement: association by literature curation

Genes (224):
GCG, ANXA1, MPO, TNF, PTGS2, NOS2, IL1B, IL6, PCNA, CXCL1, CASP3, SLC22A7, EDN1, CCND1, FABP4, BAX, PTGS1, SLC22A8, CXCL8, VEGFA, IL10, SLC22A9, CXCL2, IL4, MMP2,
CAT, PPARG, MAPK3, CCL3, RELA, SLC22A6, ICAM1, SLC22A11, CYP2C9, GSTT1, IFNG, SELL, SLC22A2, AKT1, ALB, PLAT, TGFA, CCL2, MAPK1, COL3A1, SLC2A4, HSPA1A, JUN, MYC, SLCO2A1,
STAT3, MAPK14, TP53, HMOX1, UGT1A1, REN, AGT, CASP9, DHFR, CALCA, GSK3B, CTNNB1, CYP3A4, FOS, CCN2, JUNB, IL18, CDKN1B, NFKB1, ASNS, CFLAR, GAST, ADIPOQ, COL1A1, BCL2L1,
SOD2, TAC1, TRIB3, EGR1, ABCB1, CTSB, PSAT1, CAV1, TIMP2, CSF2, MMP3, CYP1A2, CDKN1A, DDIT3, KLF4, BDNF, PRKACB, GPX1, EGFR, NOS3, SLC22A1, TK1, LEP, NGF, GNAI2,
BCL2, MMP1, STAT1, BNIP3, NPPA, FGF2, S100A8, CCNB1, TFRC, PARP1, CEBPB, SOD1, RB1, GSTP1, SCD, DUSP1, MAP2K2, ABCG2, FASN, TNFSF10, CXCL10, PPP1R15A, INSIG1, FAS, CCNE1,
NFE2L2, ME1, BAK1, IL1A, EIF4EBP1, ABCC6, IL2, BNIP3L, MMP13, FYN, CYP1A1, CAPN2, MMP9, IGF1, FOSL2, CASP8, ID2, UGT1A6, NQO1, CDC42, NFKBIA, TGFB1, FOSL1, INS, ABCC1,
POMC, UGT2B7, CXCL5, UGT1A3, GZMA, NOS1, UGT1A10, NR4A1, CEBPA, G0S2, TIMP1, CYP1B1, DNAJB9, HPGD, TNFRSF1A, SLC23A2, GADD45A, LAMC1, MKI67, PRLR, SLC16A1, GFRA1, GAPDH, APOA1, GDF15,
FDFT1, NR1H4, ABCC3, PLSCR1, IDH3A, SPARC, NR1I2, CES2, PPARD, SELP, MCL1, HBEGF, XIAP, HSD11B1, UGT1A7, ALDH1A1, CASP6, GLUL, PRKCE, MDM2, PRKCB, HIF1A, SLC39A14, EPO, LPL,
HSPB1, HOMER1, ACACA, LHB, BID, ADIPOR2, TXNIP, CCND3, UGT1A9, PRL, AQP4, IL1RN, GPX3, EDNRB, GCLM, PPARA, SLC27A2, CDK2, SELE, TYMP, IL12B, ABCB11, ATF3, FN1
